Organism: Homo sapiens
Source: Harmonizome dataset CCLE Cell Line Gene Mutation Profiles
Set type: cell line
Association: gene-cell line associations by mutation of gene in cell line
Measurement: gene mutation by hybrid capture sequencing

Genes (95):
PTK2B, ASPH, ZNF668, CEP43, BAG6, ATM, FLNA, KMT2C, HNF1A, AKAP12, PAX3, HSP90AB1, HSPA1B, PTK6, BRAF, KDM5A, CDKN2A, STK31, ILK, IGF1R, RPS6KL1, MRTFA, FH, TGFB2, TTN,
CHD1, CHN1, TOX3, DNMT3B, NOS3, PLCG2, VEGFC, MYLK, KLK7, MAP3K1, TP53, TRIM33, RPS6KA5, BCR, SULF2, ADAM17, ITPR2, STAR, PRKDC, DGKB, MTUS2, GLI3, BRD2, SPEG, ADAM28,
NCOA2, FN1, TSC2, ADAMTS2, KDR, NPAP1, NCAM1, FGFR3, CLTCL1, SEPTIN9, EGF, TNFRSF17, WRN, RASGRF2, MAP3K14, TRPS1, PMS1, EPHA5, CACNB2, BCL6, STK25, NF1, MAML3, FANCC, ERCC5,
CATSPERB, EPHA6, EGFR, NPR1, NFKB1, NR1H2, CYFIP1, MAP4K1, CREB3L2, PAK1, NTSR1, PDE4DIP, LDLR, TFDP1, ETV1, WEE2, CSK, CXCL12, GRIA3, ADGRG4

Set: WM983B
Human melanoma cell line. (BRENDA Tissue and Enzyme Source Ontology, BTO_0005042)
